Friedreich ataxia
Caenorhabditis elegans, Alliance of Genome Resources disease annotations

An autosomal recessive disease, usually of childhood onset, characterized pathologically by degeneration of the spinocerebellar tracts, posterior columns, and to a lesser extent the corticospinal tracts. Clinical manifestations include GAIT ATAXIA, pes cavus, speech impairment, lateral curvature of spine, rhythmic head tremor, kyphoscoliosis, congestive heart failure (secondary to a cardiomyopathy), and lower extremity weakness. Most forms of this condition are associated with a mutation in a gene on chromosome 9, at band q13, which codes for the mitochondrial protein frataxin. (From Adams et al., Principles of Neurology, 6th ed, p1081; N Engl J Med 1996 Oct 17;335(16):1169-75) The severity of Friedreich ataxia associated with expansion of GAA repeats in the first intron of the frataxin gene correlates with the number of trinucleotide repeats. (From Durr et al, N Engl J Med 1996 Oct 17;335(16):1169-75)

Identifier: DOID:12705
Synonyms: Friedreich's Ataxia; Friedreich's Disease; Friedreich's Familial Ataxia; Friedreich's Hereditary Ataxia; Friedreich's hereditary ataxias; Friedreich's hereditary spinal ataxia
Parent terms: is a autosomal recessive cerebellar ataxia; is a mitochondrial metabolism disease; is a primary cerebellar degeneration
Child terms with annotated genes: Friedreich ataxia 1 (1)
Evidence codes: IEA electronic annotation; IMP mutant phenotype

Associated genes (1):
- frh-1 (Frataxin, mitochondrial): implicated via orthology, IEA based on FXN (Hsa), Fxn (Mmu), YFH1 (Sce), fh (Dme); IEA based on FXN (Hsa) | implicated, IMP PMID:16293572; IMP PMID:23247094
